# MP:0003670 dilated renal glomerular capsule

Organism: Mus musculus
Source: Enrichr library MGI Mammalian Phenotype 2017
Set type: genes associated with a phenotype

Genes (11):
- Ace (angiotensin I converting enzyme)
- Aprt (adenine phosphoribosyl transferase)
- Arhgap35 (Rho GTPase activating protein 35)
- Bmp7 (bone morphogenetic protein 7)
- Fas (Fas cell surface death receptor)
- Mks1 (MKS transition zone complex subunit 1)
- Nos3 (nitric oxide synthase 3, endothelial cell)
- Nphp3 (nephronophthisis 3 (adolescent))
- Nphs1 (nephrosis 1, nephrin)
- Ptgis (prostaglandin I2 (prostacyclin) synthase)
- Umod (uromodulin)
